Organism: Homo sapiens
Source: miEAA, MNDR precursor

microRNAs (545):
hsa-mir-105-2, hsa-mir-527, hsa-mir-515-1, hsa-mir-520c, hsa-mir-1256, hsa-mir-513c, hsa-mir-185, hsa-mir-519a-2, hsa-mir-622, hsa-mir-503, hsa-mir-449a, hsa-mir-143, hsa-let-7a-1, hsa-mir-106b, hsa-mir-1229, hsa-mir-1275, hsa-mir-133a-1, hsa-mir-633, hsa-mir-367, hsa-mir-1302-3, hsa-mir-144, hsa-mir-1290, hsa-mir-379, hsa-mir-19a, hsa-mir-122,
hsa-mir-132, hsa-mir-744, hsa-mir-196b, hsa-mir-212, hsa-mir-513a-2, hsa-mir-9-1, hsa-mir-492, hsa-mir-512-1, hsa-mir-1285-1, hsa-mir-218-2, hsa-mir-625, hsa-mir-513b, hsa-mir-483, hsa-mir-29b-2, hsa-mir-381, hsa-mir-532, hsa-mir-519e, hsa-mir-511, hsa-mir-30a, hsa-mir-647, hsa-mir-184, hsa-mir-516a-1, hsa-mir-627, hsa-mir-181b-2, hsa-mir-589,
hsa-mir-550a-3, hsa-mir-491, hsa-mir-378a, hsa-mir-301a, hsa-mir-1236, hsa-mir-520e, hsa-mir-29c, hsa-mir-378f, hsa-mir-708, hsa-mir-519b, hsa-mir-517a, hsa-mir-641, hsa-mir-628, hsa-mir-340, hsa-mir-24-1, hsa-mir-96, hsa-mir-548d-1, hsa-mir-365a, hsa-mir-142, hsa-mir-662, hsa-mir-1227, hsa-mir-324, hsa-mir-378i, hsa-mir-20b, hsa-mir-10a,
hsa-mir-1245b, hsa-mir-27a, hsa-mir-302b, hsa-mir-1915, hsa-mir-550a-1, hsa-mir-520b, hsa-mir-300, hsa-mir-150, hsa-mir-103b-2, hsa-mir-1233-1, hsa-mir-124-3, hsa-mir-658, hsa-mir-302d, hsa-mir-1287, hsa-mir-621, hsa-mir-3151, hsa-mir-1302-7, hsa-mir-1207, hsa-mir-571, hsa-mir-874, hsa-mir-151b, hsa-mir-544a, hsa-mir-572, hsa-mir-451a, hsa-mir-455,
hsa-mir-495, hsa-mir-769, hsa-mir-151a, hsa-mir-34a, hsa-mir-542, hsa-mir-362, hsa-mir-600, hsa-mir-1303, hsa-mir-27b, hsa-mir-3130-2, hsa-mir-421, hsa-mir-431, hsa-mir-320c-2, hsa-mir-1224, hsa-mir-26a-2, hsa-mir-1322, hsa-mir-488, hsa-mir-135a-2, hsa-mir-378h, hsa-mir-422a, hsa-mir-512-2, hsa-mir-331, hsa-mir-138-1, hsa-mir-105-1, hsa-let-7a-2,
hsa-mir-552, hsa-mir-7-1, hsa-mir-494, hsa-mir-129-1, hsa-mir-181a-1, hsa-mir-1181, hsa-mir-378c, hsa-mir-208a, hsa-mir-1271, hsa-mir-124-2, hsa-mir-424, hsa-mir-206, hsa-mir-605, hsa-mir-15b, hsa-mir-1231, hsa-mir-378d-1, hsa-mir-302c, hsa-mir-520f, hsa-mir-942, hsa-mir-548c, hsa-mir-7-2, hsa-mir-130b, hsa-let-7b, hsa-mir-24-2, hsa-mir-1183,
hsa-mir-92b, hsa-mir-190a, hsa-mir-711, hsa-mir-323b, hsa-mir-139, hsa-mir-561, hsa-mir-129-2, hsa-mir-34b, hsa-mir-101-1, hsa-mir-449c, hsa-mir-548b, hsa-mir-140, hsa-mir-3163, hsa-mir-1180, hsa-mir-326, hsa-mir-378g, hsa-mir-922, hsa-mir-125b-1, hsa-mir-345, hsa-mir-320d-2, hsa-mir-550b-2, hsa-mir-610, hsa-mir-216b, hsa-mir-155, hsa-mir-98,
hsa-mir-146a, hsa-mir-21, hsa-let-7f-2, hsa-mir-635, hsa-let-7f-1, hsa-mir-199a-2, hsa-mir-518b, hsa-mir-509-2, hsa-mir-1-1, hsa-mir-489, hsa-mir-519a-1, hsa-mir-648, hsa-mir-668, hsa-mir-15a, hsa-mir-1302-1, hsa-mir-147a, hsa-mir-9-2, hsa-mir-632, hsa-mir-152, hsa-mir-500b, hsa-mir-320b-1, hsa-mir-544b, hsa-mir-298, hsa-mir-200c, hsa-mir-1249,
hsa-mir-509-1, hsa-mir-361, hsa-mir-329-2, hsa-mir-328, hsa-mir-377, hsa-mir-100, hsa-mir-514a-3, hsa-mir-516a-2, hsa-mir-3196, hsa-mir-516b-2, hsa-mir-493, hsa-mir-17, hsa-mir-374b, hsa-let-7c, hsa-mir-193b, hsa-mir-103b-1, hsa-mir-567, hsa-mir-376a-2, hsa-mir-187, hsa-mir-181b-1, hsa-mir-197, hsa-let-7d, hsa-mir-1233-2, hsa-mir-758, hsa-mir-1202,
hsa-mir-128-1, hsa-mir-655, hsa-mir-487b, hsa-mir-338, hsa-mir-548a-2, hsa-mir-136, hsa-mir-199b, hsa-mir-1273c, hsa-mir-517c, hsa-mir-539, hsa-mir-873, hsa-mir-548a-1, hsa-let-7a-3, hsa-mir-128-2, hsa-mir-192, hsa-mir-642a, hsa-let-7i, hsa-mir-147b, hsa-mir-619, hsa-mir-509-3, hsa-mir-320e, hsa-mir-302e, hsa-mir-449b, hsa-mir-1302-8, hsa-mir-223,
hsa-mir-335, hsa-mir-545, hsa-mir-320c-1, hsa-mir-941-3, hsa-mir-1302-4, hsa-mir-498, hsa-mir-365b, hsa-mir-526a-2, hsa-mir-520h, hsa-mir-1302-6, hsa-mir-125a, hsa-mir-429, hsa-mir-3186, hsa-mir-584, hsa-mir-1471, hsa-mir-372, hsa-mir-497, hsa-mir-505, hsa-mir-92a-2, hsa-mir-26a-1, hsa-mir-3179-1, hsa-mir-577, hsa-mir-660, hsa-mir-671, hsa-mir-31,
hsa-mir-18b, hsa-mir-330, hsa-mir-642b, hsa-mir-425, hsa-mir-148b, hsa-mir-602, hsa-mir-320a, hsa-mir-652, hsa-mir-935, hsa-mir-33b, hsa-mir-199a-1, hsa-mir-592, hsa-mir-146b, hsa-mir-569, hsa-mir-1909, hsa-mir-130a, hsa-mir-766, hsa-mir-598, hsa-mir-182, hsa-mir-30d, hsa-mir-29b-1, hsa-mir-601, hsa-mir-137, hsa-mir-145, hsa-mir-296,
hsa-mir-501, hsa-mir-2110, hsa-mir-515-2, hsa-mir-320b-2, hsa-mir-615, hsa-mir-383, hsa-mir-941-1, hsa-mir-10b, hsa-mir-3148, hsa-mir-612, hsa-mir-490, hsa-mir-2355, hsa-mir-22, hsa-mir-18a, hsa-mir-135b, hsa-mir-3179-2, hsa-mir-373, hsa-mir-106a, hsa-mir-301b, hsa-mir-504, hsa-mir-28, hsa-mir-217, hsa-mir-663a, hsa-mir-550a-2, hsa-mir-325,
hsa-mir-154, hsa-mir-1297, hsa-mir-1469, hsa-mir-190b, hsa-mir-596, hsa-mir-346, hsa-mir-374a, hsa-mir-148a, hsa-mir-661, hsa-mir-450b, hsa-mir-521-2, hsa-mir-210, hsa-mir-216a, hsa-mir-765, hsa-mir-944, hsa-mir-200a, hsa-mir-518e, hsa-mir-646, hsa-mir-574, hsa-mir-516b-1, hsa-mir-95, hsa-mir-134, hsa-mir-548a-3, hsa-mir-450a-1, hsa-mir-499b,
hsa-mir-1266, hsa-mir-629, hsa-mir-382, hsa-mir-1245a, hsa-mir-1234, hsa-mir-153-2, hsa-mir-582, hsa-mir-99a, hsa-mir-519c, hsa-mir-7-3, hsa-mir-650, hsa-mir-202, hsa-mir-342, hsa-mir-193a, hsa-mir-30b, hsa-mir-1-2, hsa-mir-135a-1, hsa-mir-378b, hsa-mir-454, hsa-mir-557, hsa-mir-214, hsa-mir-125b-2, hsa-mir-522, hsa-mir-141, hsa-mir-186,
hsa-let-7e, hsa-mir-222, hsa-mir-181d, hsa-mir-518a-2, hsa-mir-16-2, hsa-mir-1305, hsa-mir-30c-2, hsa-mir-200b, hsa-mir-941-4, hsa-mir-23b, hsa-mir-194-2, hsa-mir-302a, hsa-mir-514a-2, hsa-mir-718, hsa-mir-1299, hsa-mir-663b, hsa-mir-938, hsa-mir-654, hsa-mir-526b, hsa-mir-485, hsa-mir-127, hsa-mir-211, hsa-mir-320d-1, hsa-mir-767, hsa-mir-640,
hsa-mir-1285-2, hsa-mir-1228, hsa-mir-208b, hsa-mir-638, hsa-mir-198, hsa-mir-518f, hsa-mir-521-1, hsa-mir-19b-2, hsa-mir-499a, hsa-mir-26b, hsa-mir-153-1, hsa-mir-337, hsa-mir-518c, hsa-mir-1302-2, hsa-mir-526a-1, hsa-mir-93, hsa-mir-595, hsa-mir-487a, hsa-mir-617, hsa-mir-550b-1, hsa-mir-224, hsa-mir-448, hsa-mir-510, hsa-mir-432, hsa-mir-378e,
hsa-let-7g, hsa-mir-411, hsa-mir-518a-1, hsa-mir-1260a, hsa-mir-215, hsa-mir-30e, hsa-mir-103a-1, hsa-mir-3179-3, hsa-mir-23a, hsa-mir-3130-1, hsa-mir-1302-5, hsa-mir-591, hsa-mir-1258, hsa-mir-221, hsa-mir-1296, hsa-mir-323a, hsa-mir-624, hsa-mir-195, hsa-mir-614, hsa-mir-107, hsa-mir-1246, hsa-mir-675, hsa-mir-297, hsa-mir-299, hsa-mir-507,
hsa-mir-593, hsa-mir-514a-1, hsa-mir-371a, hsa-mir-32, hsa-mir-564, hsa-mir-933, hsa-mir-637, hsa-mir-196a-2, hsa-mir-4257, hsa-mir-599, hsa-mir-409, hsa-mir-575, hsa-mir-376a-1, hsa-mir-520a, hsa-mir-450a-2, hsa-mir-339, hsa-mir-590, hsa-mir-149, hsa-mir-657, hsa-mir-205, hsa-mir-1301, hsa-mir-513a-1, hsa-mir-370, hsa-mir-433, hsa-mir-410,
hsa-mir-196a-1, hsa-mir-3940, hsa-mir-500a, hsa-mir-378d-2, hsa-mir-20a, hsa-mir-191, hsa-mir-363, hsa-mir-384, hsa-mir-194-1, hsa-mir-329-1, hsa-mir-616, hsa-mir-138-2, hsa-mir-524, hsa-mir-1323, hsa-mir-551a, hsa-mir-570, hsa-mir-520g, hsa-mir-204, hsa-mir-519d, hsa-mir-603, hsa-mir-133a-2, hsa-mir-1247, hsa-mir-25, hsa-mir-611, hsa-mir-124-1,
hsa-mir-188, hsa-mir-103a-2, hsa-mir-508, hsa-mir-101-2, hsa-mir-608, hsa-mir-452, hsa-mir-376b, hsa-mir-423, hsa-mir-4306, hsa-mir-29a, hsa-mir-33a, hsa-mir-506, hsa-mir-2861, hsa-mir-9-3, hsa-mir-525, hsa-mir-451b, hsa-mir-99b, hsa-mir-760, hsa-mir-630, hsa-mir-16-1, hsa-mir-484, hsa-mir-19b-1, hsa-mir-885, hsa-mir-183, hsa-mir-376c,
hsa-mir-181a-2, hsa-mir-218-1, hsa-mir-369, hsa-mir-548d-2, hsa-mir-34c, hsa-mir-302f, hsa-mir-1293, hsa-mir-520d, hsa-mir-523, hsa-mir-636, hsa-mir-659, hsa-mir-126, hsa-mir-583, hsa-mir-502, hsa-mir-1827, hsa-mir-30c-1, hsa-mir-1179, hsa-mir-1286, hsa-mir-181c, hsa-mir-92a-1

microRNA set: Muscular dystrophy
